Organism: Mus musculus
Source: Rat Genome Database disease ontology annotations
Further genes annotated only to more specific terms: 524
Evidence codes: EXP inferred from experiment; IAGP association of genotype and phenotype; IDA direct assay; IEP expression pattern; IMP mutant phenotype; ISO sequence orthology

Genes annotated directly (322):
- Keap1: IEP PMID:21075092; ISO PMID:18078953
- Cx3cl1: ISO PMID:19563789
- Icam1 (intercellular adhesion molecule 1): ISO from CTD PMID:11557319
- C3: ISO PMID:17981193
- Bmp6: ISO PMID:11245809
- Txnrd2: ISO PMID:19128823
- Dsg1a: ISO PMID:19500802
- Il6st: ISO from CTD PMID:21940958
- Ctsb: ISO PMID:18938146
- Agtr2: ISO PMID:22920387
- Ldlr: ISO PMID:17288738
- Jun: ISO from CTD PMID:7922267
- Gast: ISO from CTD PMID:10594344
- P2rx7: ISO from CTD PMID:26070527
- mt-Cytb: ISO PMID:7692737
- Trp53 (transformation related protein 53): ISO PMID:17661174
- Rela: ISO PMID:18621400; ISO from CTD PMID:20302854
- Asl: resistance, ISO PMID:17198704
- Cd40: ISO PMID:12388354
- Slc8a2: ISO PMID:18037393
- Hif1a: treatment, ISO PMID:16465055; ISO PMID:23816242
- Slc8a1: ISO PMID:18037393
- Adm: ISO PMID:17263982
- Pla2g4a: ISO PMID:1642455
- Adora2b: ISO from CTD PMID:27757725
- Thbs1: ISO from CTD PMID:16526316
- Jak2: IMP PMID:20440769
- Casp6: ISO PMID:15010362
- Map2: ISO PMID:21948028
- Fgf1: ISO PMID:16635575; ISO PMID:19497570
- Eef2: ISO PMID:15211596
- Pparg: ISO from CTD PMID:12468449
- Socs1: ISO from CTD PMID:25780291
- Oga: ISO PMID:16899550
- Bax: ISO PMID:18083315; ISO PMID:18221257
- Xdh: ISO from CTD PMID:12910483 | treatment, ISO PMID:23403765
- Cast: ISO PMID:11035539
- P2ry2: ISO from CTD PMID:26070527
- Pla2g2a (phospholipase A2, group IIA (platelets, synovial fluid)): ISO from CTD PMID:12967936
- Oprm1: ISO PMID:17360495
- Vcam1 (vascular cell adhesion molecule 1): ISO PMID:18813897
- Tmbim6: ISO PMID:18005084
- Fgf2: ISO from CTD PMID:16526316
- Serping1: treatment, ISO PMID:23991040
- Hgf: ISO from CTD PMID:16526316
- Gria1 (glutamate receptor, ionotropic, AMPA1 (alpha 1)): ISO PMID:20408958
- Mapk8ip3: ISO PMID:16805806
- Ptk2: ISO PMID:17620366
- Cnr1: ISO PMID:19372445
- Pcsk2: IMP PMID:19142196; ISO PMID:19142196
- Irak3: ISO from CTD PMID:25780291
- Slk: ISO PMID:12965890
- Slc9a1: ISO from CTD PMID:19027022; ISO PMID:20337040
- Mpo: ISO from CTD PMID:10706834; ISO PMID:21470877
- Casp8 (caspase 8): ISO from CTD PMID:23875703
- Cyp19a1: ISO PMID:21114983
- Grik2: ISO PMID:17639597
- Plaur: IMP PMID:18606671
- Stat5a (signal transducer and activator of transcription 5A): ISO PMID:17880360
- Mb: ISO PMID:12788661
- Casp1 (caspase 1): ISO PMID:17845807
- Hspa1b: ISO PMID:10550516; ISO PMID:10965299
- Cd40lg: IMP PMID:20659085; ISO PMID:12388354
- Cldn4: ISO PMID:17375208
- Egf: ISO from CTD PMID:16526316 | resistance, ISO PMID:16417467
- Prss1: ISO PMID:11062314
- Ifng: ISO PMID:19514843
- Mmp3 (matrix metallopeptidase 3): ISO PMID:15099024
- Timp3: ISO PMID:17551674
- Aif1 (allograft inflammatory factor 1): ISO PMID:16500929
- Casp3: ISO PMID:18490106; ISO from CTD PMID:23875703 | treatment, ISO PMID:29568770
- Vegfc: ISO PMID:18704465
- Mif: disease progression, IMP PMID:18055556
- Itgb3: ISO PMID:11705748
- Bmpr2: ISO PMID:10996456
- Cxcr3: ISO PMID:18589091
- Bid: ISO PMID:19888517
- C3ar1: ISO PMID:15159277
- Ccne1: ISO PMID:17584601
- Il13: ISO PMID:18354382
- Tnf: ISO from CTD PMID:10706834
- Stat5b: ISO PMID:17880360
- Pten: ISO PMID:17239858; ISO from CTD PMID:19038262
- Socs4: ISO PMID:17880360
- Muc1: ISO PMID:23977093
- Manf: ISO PMID:19773801
- Il10: ISO PMID:12388354; ISO PMID:16141682; ISO from CTD PMID:18460982; 1 more
- Parp1: IMP PMID:9390645; ISO from CTD PMID:15696051; ISO PMID:21850691
- Pink1: ISO from CTD PMID:35312153
- Vegfd: ISO from CTD PMID:16526316
- Pld2: ISO PMID:17024567; ISO PMID:17393174
- Hmox1: ISO from CTD PMID:12352873; ISO PMID:12919086; ISO PMID:16699460; 1 more
- Gpx1: ISO from CTD PMID:23743330
- Ccnd1: ISO PMID:16718823
- Adgrl1: ISO PMID:12225880
- Ang: ISO PMID:19666176
- Tlr2: ISO PMID:15912106; ISO from CTD PMID:25780291
- Cdkn1b: ISO PMID:15799773
- F2: ISO PMID:20705928
- Serpine2: ISO PMID:8261109
- Bdnf: ISO PMID:20554625
- Ppp3cb: IAGP PMID:14615291
- Igf1: IEP PMID:16306169
- Casp12: ISO PMID:18273070
- Abcc5: ISO PMID:16997484
- Txn1: ISO PMID:19128823
- Agt: ISO from CTD PMID:23875703
- Cxcl1: IEP PMID:20160675; ISO PMID:10655268; ISO from CTD PMID:16526316
- Ticam1: ISO from CTD PMID:25780291
- Ccnb1: ISO PMID:18278459
- Trpm7: ISO PMID:18395621
- Prss2: ISO PMID:11062314
- Pecam1 (platelet/endothelial cell adhesion molecule 1): IEP PMID:22382321; ISO PMID:12121711; ISO PMID:21872880
- Slpi: ISO from CTD PMID:8215636
- Aldoa: ISO PMID:10395295
- Arg1: ISO PMID:17023552
- Klk1: ISO PMID:12746231
- Src: ISO PMID:20197063
- Ccl5: IEP PMID:19558673; ISO PMID:15542513
- Th: ISO PMID:21061149
- C5ar1: ISO PMID:15158333; ISO PMID:15159277
- Abcb1a: EXP from CTD PMID:22749977
- Mir148b: ISO from CTD PMID:30308185
- Stat1 (signal transducer and activator of transcription 1): ISO PMID:15262323; ISO PMID:17670769
- Nos1: ISO PMID:17451676
- Pde5a: ISO PMID:19474186
- Aoc3 (amine oxidase, copper containing 3): ISO PMID:16339390
- Grin2b: ISO PMID:20350575
- Sod2: ISO PMID:15087276; ISO PMID:15612529; ISO from CTD PMID:16682413
- Slc6a11: ISO PMID:13678673
- Id3: ISO from CTD PMID:16526316
- Alox5: ISO PMID:14769366; ISO from CTD PMID:15266012; ISO PMID:19816089
- Mt2: IEP PMID:12122050
- Mdk (midkine): IDA PMID:15780085
- Cxcl2: IEP PMID:20160675; ISO PMID:10655268; ISO PMID:11580116; 2 more
- Mapk8: ISO PMID:16699462; ISO from CTD PMID:20302854
- Cysltr2: ISO PMID:21664436
- Epha2: ISO PMID:16735461
- Bag1: ISO PMID:12215270
- Tgfbr2: ISO PMID:15613744
- Slc8a3: ISO PMID:18037393
- Ppp3ca: ISO PMID:14762344
- Alb: ISO PMID:20193666
- Scfd1: ISO PMID:9195952
- Adrb2: ISO PMID:14630341; ISO PMID:18336819
- Otc: ISO PMID:1499453
- Cyp2e1 (cytochrome P450, family 2, subfamily e, polypeptide 1): ISO PMID:21094789
- Thy1: ISO from CTD PMID:23075401
- Ghrl: ISO from CTD PMID:16581065
- Spp1: IAGP PMID:20548025
- Cfh: ISO PMID:17263982
- Hbegf: ISO from CTD PMID:7635938
- Tjp1: ISO PMID:19374856; ISO PMID:19929946
- Cdc42: ISO PMID:17161586
- Gpt: ISO from CTD PMID:8215636
- Met: ISO PMID:17113948
- Tlr4: IMP PMID:17126102; ISO PMID:19473433; ISO from CTD PMID:25780291
- Pnmt: ISO PMID:21061149
- Cysltr1: ISO PMID:18790177
- Becn1: ISO PMID:22306244
- Egr1: IEP PMID:19342415; IMP PMID:16551742; ISO from CTD PMID:12468449; 1 more
- Gsr: treatment, ISO PMID:24904723
- Ccl11: ISO PMID:9665468
- Ephx2: IMP PMID:19471280
- Sult1e1: ISO PMID:16908442; ISO from CTD PMID:25922074
- Ednrb: ISO PMID:18722366
- Pklr: ISO PMID:17013507
- Cspg4: ISO PMID:17565360
- Kdr: ISO from CTD PMID:16526316; ISO PMID:17402857
- Cxcl15: ISO from CTD PMID:12865660
- Apaf1: ISO PMID:18205898
- Ptges: IEP PMID:16864802; ISO PMID:12431630
- Mapk9: ISO from CTD PMID:19667931
- Sigmar1: ameliorates, ISO PMID:16580663
- Txn2: ISO PMID:19128823
- Cxcl9: IEP PMID:19433855
- Ep300: ISO PMID:22143029 | treatment, ISO PMID:22143029
- Cxcl3: ISO from CTD PMID:16526316
- Glud1: ISO PMID:7808037
- Mbl1: IEP PMID:15509537; IMP PMID:16982912
- Itga2b: ISO PMID:11705748
- Ctsg: IMP PMID:17322378
- Slc34a1: ISO PMID:15775707
- Irf1: ISO PMID:12437578
- Vip: IDA PMID:21693218
- Hspb1: ISO from CTD PMID:19193722
- S100b: ISO PMID:18840784
- Sirt7: ISO from CTD PMID:28675767
- Plat: ISO PMID:15223382; ISO from CTD PMID:9472885
- Stat6: ISO PMID:17880360
- Lep: ISO PMID:21086559
- Ets1: ISO from CTD PMID:16526316
- Cxcl12: ISO PMID:18709383
- Nod2: ISO PMID:20107953
- Grik5: ISO PMID:17639597
- Stat3: ISO from CTD PMID:21940958
- Hspa1a: ISO from CTD PMID:7922267
- Nos2 (nitric oxide synthase 2, inducible): IEP PMID:22019501; ISO from CTD PMID:10383581; ISO PMID:11592783; 1 more
- Trpc6: treatment, ISO PMID:20554625
- Tfam: ISO PMID:22266265
- Edn2: ISO PMID:1479622
- Zfp354a: ISO PMID:8382778
- Thbd: IDA PMID:19342415
- Eif2a: ISO from CTD PMID:19041636
- Alox12: ISO PMID:15518705
- Sis: ISO PMID:9724271
- Vim: ISO from CTD PMID:23075401
- Stc2: ISO PMID:15485913
- Btg2: ISO PMID:9712737
- Apex1 (apurinic/apyrimidinic endonuclease 1): ISO PMID:18373555
- Inpp5d: ISO from CTD PMID:25780291
- Chat: ISO from CTD PMID:23075401
- Hspa8: ISO from CTD PMID:10216529
- Ptgs1: ISO from CTD PMID:10594344; ISO PMID:16385084
- Cxcl5: ISO PMID:10655268; ISO PMID:11580116
- Hmgb1: treatment, ISO PMID:22392147
- Adcyap1: ISO PMID:19647005
- Sell: ISO PMID:19489247
- Hrh3: ISO PMID:17169356
- Ptk2b: ISO PMID:15970382
- Ptafr: IAGP PMID:12812996 | treatment, ISO PMID:11139461
- Dsg1b: ISO PMID:19500802
- Cdkn1a: ISO PMID:10451498; ISO from CTD PMID:16968891
- Nes: ISO PMID:17569338
- Cd55: ISO PMID:20403613
- Bad: ISO PMID:18347331
- Fgf7: ISO from CTD PMID:16526316
- Mmp9 (matrix metallopeptidase 9): IDA PMID:16551680; IEP PMID:16251419; ISO PMID:19545667; 1 more
- Abcg2: ISO PMID:18451542
- Il1b: ISO from CTD PMID:10594344
- Cd36 (CD36 molecule): ISO from CTD PMID:16526316
- Tert: ISO from CTD PMID:16968891
- Hmgcr: IMP PMID:16009498; ISO PMID:18398369; ISO PMID:21724106
- Edn1: ISO from CTD PMID:17470888; ISO PMID:18722366
- Sftpc: ISO PMID:20560845
- Ass1: resistance, ISO PMID:17198704
- Adcyap1r1: ISO PMID:19647005
- Ppara: ISO from CTD PMID:19151258
- S1pr1: IDA PMID:16403835
- Sod3: IDA PMID:15778274
- Hc: ISO PMID:15158333
- Gnai2: ISO PMID:11367746
- Kcnj8: ISO PMID:10708603
- Il6ra: EXP from CTD PMID:21940958
- Pik3r1: ISO PMID:19100383
- Il6: IEP PMID:20659747; ISO from CTD PMID:15829914; ISO PMID:20680426
- Fas: treatment, ISO PMID:29568770
- Bsg: ISO PMID:16029217
- Slc30a4: ISO PMID:18289514
- Selp (selectin, platelet): IEP PMID:21701413; ISO PMID:18521901
- Adora2a: ISO PMID:17937935; ISO from CTD PMID:27757725
- Gh (growth hormone): treatment, ISO PMID:21439711
- Ace: ISO PMID:20436217
- Adrb1: ISO PMID:20451506
- Bcl2: ISO from CTD PMID:15449323
- Akt1s1: ISO from CTD PMID:16397181
- Cybb: ISO PMID:16766636; ISO from CTD PMID:19193722
- Il12a: ISO from CTD PMID:16526316
- Il1a: ISO from CTD PMID:23875703
- Angpt1: ISO PMID:19885826
- Adgrl3: ISO PMID:12225880
- Efna5: ISO from CTD PMID:16526316
- Cat: ISO from CTD PMID:16682413; ISO PMID:19196076; ISO PMID:20888583
- Slc2a3: ISO PMID:19781384
- Cyba: ISO PMID:15148062
- Cav1: ISO PMID:17293479
- Cxcl10: IEP PMID:19433855; ISO PMID:16709871; ISO PMID:18589091
- Fosl1: ISO PMID:15306117
- Myd88: ISO from CTD PMID:25780291
- Ercc1: ISO PMID:19440222
- Wnt3a: ISO from CTD PMID:23875703
- Ccl3: ISO from CTD PMID:15829914
- Akt1 (Akt serine/threonine kinase 1): IMP PMID:21351045
- mt-Atp8: ISO PMID:20450733
- Gstp1: IEP PMID:17142801
- Ccng1: ISO PMID:9698156
- Tnfrsf1a: ISO PMID:17109621
- mt-Atp6: ISO PMID:20450733
- Fosl2: ISO PMID:15121240
- Il18: IEP PMID:16052682; IMP PMID:19394645
- Eif2s1: ISO PMID:15936177
- Socs3: ISO PMID:12437578
- Nox4: ISO PMID:18438942
- Prkca: ISO PMID:17905752
- Sele (selectin, endothelial cell): ISO from CTD PMID:17112405; ISO PMID:19489247
- Stc1 (stanniocalcin 1): ISO PMID:15485913
- Sod1: IDA PMID:15364863; ISO from CTD PMID:15364863
- Slc2a1: ISO PMID:19781384
- Tbxas1: ISO PMID:15000260; ISO PMID:8680115
- Dcc: ISO PMID:17574219
- Gjb1: ISO from CTD PMID:25530438
- Efnb2: ISO from CTD PMID:16526316
- Casp9: treatment, ISO PMID:29568770
- Grin2a (glutamate receptor, ionotropic, NMDA2A (epsilon 1)): ISO PMID:20350575
- Cd59b: ISO PMID:10530491
- Fos: ISO PMID:15121240; ISO from CTD PMID:7922267
- Cd2ap: ISO PMID:16088078
- Oxt: ISO PMID:18403049
- Plau: IDA PMID:18586014; ISO from CTD PMID:15181847; ISO PMID:19663807
- Itga5: ISO from CTD PMID:16526316
- Ptgs2: ISO from CTD PMID:10588920; ISO PMID:16247333; ISO PMID:21394482; 1 more
- Bag3: ISO PMID:12061864
- Aqp4: IDA PMID:19806476; IMP PMID:20924629; ISO PMID:20979759; 1 more
- Cyp3a13: ISO from CTD PMID:22749977
- Hspa5: ISO PMID:22075494
- Nos3: ISO from CTD PMID:21968084
- Alox15: IMP PMID:18635843
- Mt3: IMP PMID:19635467
- Stat2: ISO PMID:17880360
- Birc5: ISO PMID:18159002
- Txnrd1: ISO PMID:19128823; ISO PMID:19409971
- Ccl2: ISO from CTD PMID:12468449 | treatment, ISO PMID:22611311
- Mbl2: IEP PMID:15509537; ISO PMID:15882434
- Adipoq: ISO PMID:18098300
- Cd59a: ISO PMID:10530491
- Cd44 (CD44 antigen): ISO PMID:16786159; ISO PMID:16891795
- Eno2: ISO PMID:17683050
- Ccr1: IEP PMID:20410256
- Eif2ak3: ISO PMID:15936177
- Tlr3: ISO PMID:21355876
- Slco1b2: ISO PMID:16858290
- Gnai3 (G protein subunit alpha i3): ISO PMID:11367746

Shown not to apply (1):
- Mc1r (melanocortin 1 receptor)

Disease: Reperfusion Injury
Adverse functional, metabolic, or structural changes in ischemic tissues resulting from the restoration of blood flow to the tissue (REPERFUSION), including swelling; HEMORRHAGE; NECROSIS; and damage from FREE RADICALS. The most common instance is MYOCARDIAL REPERFUSION INJURY.
Identifier: DOID:9004009
Synonyms: Ischemia-Reperfusion Injuries; Ischemia Reperfusion Injury; Reperfusion Damage; Reperfusion Damages; Reperfusion Injuries
Parent terms: is a acquired metabolic disease; is a vascular disease; is a ischemia; is a Postoperative Complications
Child terms with annotated genes: transient cerebral ischemia (253); Testis Reperfusion Injury (12); limb reperfusion injury (1); Retina Reperfusion Injury (42); Spinal Cord Reperfusion Injury (13); Chronic Allograft Dysfunction (29); Liver Reperfusion Injury (119); Gastric Reperfusion Injury (2); Skeletal Muscle Reperfusion Injury (3); Ovary Reperfusion Injury (6); Urinary Bladder Reperfusion Injury (1); Kidney Reperfusion Injury (166); Primary Graft Dysfunction (12); Lung Reperfusion Injury (29); Intestinal Reperfusion Injury (43); Myocardial Reperfusion Injury (300)
